# lipoate biosynthetic process

Organism: Canis lupus familiaris
Source: Gene Ontology annotations
Aspect: biological process
Evidence codes: IBA biological aspect of ancestor; IEA electronic annotation

The chemical reactions and pathways resulting in the formation of lipoate, 1,2-dithiolane-3-pentanoate, the anion derived from lipoic acid.

Genes annotated directly (1):
- LIAS (lipoic acid synthetase): involved in, IEA; IBA

Identifier: GO:0009107
Synonyms: lipoate anabolism; lipoate biosynthesis; lipoate formation; lipoate synthesis; lipoic acid anabolism; lipoic acid biosynthesis
Parent terms: is a fatty acid biosynthetic process; is a lipoate metabolic process; is a sulfur compound biosynthetic process
